cellobiose catabolic process
Rattus norvegicus, Gene Ontology annotations

The chemical reactions and pathways resulting in the breakdown of a cellobiose.

Identifier: GO:2000892
Synonyms: cellobiose catabolism
Parent terms: is a disaccharide catabolic process; is a cellobiose metabolic process
Aspect: biological process
Evidence codes: IBA biological aspect of ancestor; IDA direct assay; ISO sequence orthology

Genes annotated directly (1):
- Lct (lactase): involved in, IDA PMID:4752949; IBA; ISO
